microRNA: gga-miR-20b-5p
Species: Gallus gallus
Database: miRDB v6.0
Method: targets predicted by MirTarget, scored from 50 to 100; a score above 80 is most likely real

Predicted targets, score 80 to 90 (209):
ADAMTS5 ADAP1L ADCY2 ADRA1B AFF3 AFF4 AGAP1 ANKFY1 ANKRD9 ANKS6 APCDD1 ARHGEF3 ARID4A ARL4A ARSK ARVCF ATE1 ATP13A3 BEND7 BICC1 BMT2 BNC2 BTBD10 C2orf69 C6orf132
CA5A CACNA1H CACUL1 CALD1 CAMK2D CAPN15 CCDC9B CCNB1 CCNY CDC37L1 CEP128 CEP170 CLSTN1 CNKSR3 CNOT6L CNOT7 CNTNAP1 CREB1 CREB5 CYLD CYP2U1 DAGLA DDX5 DEPTOR DISP3
ELK3 ENTPD4 EP400 EPG5 EPS15 ETNK1 F3 FAM102A FAM13A FBXL21 FHIP2A FN1 FYCO1 FZD3 GID4 GNS GPI GPR12 GUCY1A3 HECTD2 HLF HN1 IMPA1 ISM2 KCNH5
KCNK9 KDM1B KDM2A KIF13B KIF1B KIF23 KLF3 KLF6 KLHL12 KPNA2 LDLRAP1 LOC422090 LPCAT2 LRIG1 MAGI3 MAML1 MAP1LC3A MAP3K5 MFAP3L MIDEAS MIXL1 MKNK2 MOSPD2 MTX3 MXI1
MYRIP NCKAP5 NF2L NR2C2 NR4A3 NTN4 NTRK3 OPRL1 ORMDL3 PAFAH1B1 PCMTD1 PDLIM5 PFKP PGBD5 PHTF2 PITPNA PKD1 PLCE1 PLEKHD1 PPP1R3D PPP3R1 PRDM6 PREX1 PTPN3 PURG
PXDC1 PXYLP1 RAB10 RAB33B RADX RASA1 RASA3 RASD1 REST REV3L RGMB RPAIN RUBCN SACS SALL1 SALL3 SAR1B SCAMP2 SEC24D SERPINB2 SH3GLB2 SH3PXD2A SLC12A8 SLC16A6 SLC24A4
SLC25A13 SLC25A36 SLC35B3 SLC36A1 SLC39A9 SLC4A4 SLC4A7 SMAD6 SMCR8 SMOC2 SNX16 SPIRE1L STARD5 STC1 STXBP5 SUCO TBC1D12 TBC1D2B TBC1D5 TES TFB1M TGFBRAP1 TM7SF3 TMED5 TMEM200C
TMEM254 TNFRSF21 TOLLIP TOM1L1 TOPORS TPCN2 TRIP11 TRPM3 TRPM6 TTYH3 TXNDC11 UBXN2A UHRF1BP1 UNC80 USP12-like USP28 USP40 USP6 UXS1 VASH2 VPS13C VSX1 WBP2 WDR37 WDR59
WFS1 XKR6 XRN1 ZBTB47 ZFPM2 ZNF148 ZNF385C ZNF827 ZRANB3

Predicted targets, score 90 to 100 (193):
ABCB9, ABHD2, ACER2, ACER3, ACOX1, ACSL4, ADAMTS6, AHR1A, AKTIP, ANKIB1, ANKRD29, ANKRD52, AP2B1, ARHGAP12, ARID4B, ATG16L2, ATXN1L, BHLHE41, BMP2K, BMPR2, BPIFB3, BRMS1L, BROX, CD274, CEP97,
CFL2, CHIC1, CLOCK, CMPK1, COBLL1, COL4A3, DAB2, DDHD1, DENND5B, DERL2, DNAJC28, DNAL1, DSG4, DYNC1LI2, E2F5, EEA1, EGLN3, EHD4, ENPP4, EPHA4, EZH1, FAM13C, FAM210A, FAM3C, FBXL5,
FBXO30, FBXO48, FCHO2, FEM1C, FGD4, FGD5, GAB1, GAS7, GINM1, GNPNAT1, GPR137C, GPR6, GPR63, HAS2, HBP1, HERC3L, HIVEP3, HS3ST5, IL1RAPL1, IPO7, ITGA4, ITGB8, JMY, KAT2B, KCNJ1,
KICS2, KLB, KLHL20, KLHL28, KPNA5, L3MBTL3, LIMA1, LPGAT1, LRCH1, LYST, MAP3K14, MAP3K2, MAP3K9, MARCHF8, MCF2L, MFN2, MTMR3, MTRFR, MUC27, MYO9B, NABP1, NBEAL1, NEDD4L, NPAS2, NPAS3,
OSBPL5, PAPOLB, PASD1, PBX3, PDCD1LG2, PDE3B, PDPR, PEX5L, PFN2, PHC3, PLCXD1, PLEKHA3, PLEKHO2, POLR3G, PP2D1, PPP1R21, PPP1R3B, PRDM11, PRKAA2, PRR14L, PRR16, PRRG1, PTHLH, PXK, RAB11FIP4,
RAB11FIP5, RAB22A, RAB5B, RASA2, RASGRF2, RASL11B, RB1CC1, RCAN3, RNF128, RNF150, RORA, ROS1, RPS6KA5, RRM2, SCN2A, SEMA7A, SERTAD2, SFMBT1, SHPRH, SLC13A1, SLC16A9, SLC1A2, SLC22A23, SLC25A24, SLC2A13,
SLC45A4, SLC46A3, SLC47A1, SNTG1, SNX8, SORL1, SOS1, SPOPL, SRPK2, SSH1, SSH2, STIL, STK17B, STYX, TBC1D20, TBC1D9, TGFBR2, TMEM170B, TNKS2, TRAPPC10, TRPC4, TRPV2, TSG101, TSHZ3, TTC39C,
UBE2B, UNKL, USP3, USP46, VIPR1, VLDLR, WBP2NL, YOD1, YPEL1, YTHDF3, ZBTB18, ZBTB20, ZFAND4, ZFP91, ZFYVE26, ZFYVE9, ZNF367, ZNF800

Transcript models since retired from RefSeq, score 80 or more (188):
XM_015274672, XM_015287902, XM_015294519, XM_015278805, XM_015289969, XM_015296103, XM_015299635, XM_001233671, XM_004942952, XM_015295215, XM_015291830, XM_004941933, XM_003641409, XM_015292386, XM_015278612, XM_015278804, XM_015277848, XM_015296731, XM_003642123, XM_015295400, XM_426078, XM_015272625, XM_015284134, XM_015286672, XM_015283984,
XM_015289967, XM_015289359, XM_015301861, XM_015289732, XM_015277853, XM_004938271, XM_015280834, XM_015289935, XM_015277844, XM_015284941, XM_015280086, XM_015278888, XM_015301833, XM_015293054, XM_015284514, XM_004941941, XM_015295777, XM_015277847, XM_015277845, XM_015287073, XM_415687, XM_015285640, XM_015278887, XM_004937931, XM_015278807,
XM_015283863, XM_015284135, XM_015284937, XM_015292693, XM_015298208, XM_015285396, XM_015282378, XM_015279485, XM_015296024, XM_015296458, XM_015291828, XM_015293979, XM_004940506, XM_015282121, XM_421333, XM_015276394, XM_015279494, XM_015284975, XM_015289597, XM_015291835, XM_015293052, XM_015285631, XM_004940501, XM_015294520, XM_015294808,
XM_015277850, XM_015289731, XM_015292135, XM_015276011, XM_015289364, XM_015289068, XM_015284051, XM_421488, XM_015278063, XM_015278610, XM_429533, XM_003641410, XM_015289467, XM_004944560, XM_015287082, XM_015276393, XM_015295220, XM_015276358, XM_426077, XM_004942813, XM_015289735, XM_004940510, XM_015278045, XM_015288131, XM_015278187,
XM_015278065, XM_004941932, XM_015287068, XM_015284938, XM_015289072, XM_015296685, XM_015287964, XM_004935478, XM_015276304, XM_015285802, XM_417330, XM_015289393, XM_004942814, XM_015277854, XM_015285474, XM_015293053, XM_015284939, XM_004945948, XM_015278889, XM_001234280, XM_004936503, XM_003642808, XM_015277392, XM_015276816, XM_015296026,
XM_015278069, XM_004940502, XM_015277390, XM_015285483, XM_015286243, XM_015284942, XM_015287081, XM_015273193, XM_015296684, XM_015284132, XM_015286062, XM_015291834, XM_015291831, XM_015277846, XM_015275131, XM_015278068, XM_015275777, XM_417378, XM_015289733, XM_004940505, XM_015287083, XM_416699, XM_015276780, XM_015275530, XM_015284551,
XM_004935632, XM_015294344, XM_015276619, XM_015284133, XM_015276310, XM_015296683, XM_015302302, XM_015288026, XM_015299634, XM_015277842, XM_015283162, XM_015284583, XM_015284940, XM_015286061, XM_015284251, XM_015278614, XM_015276775, XM_015279914, XM_015282118, XM_015277849, XM_015299636, XM_015284586, XM_015277389, XM_015284974, XM_015276814,
XM_015282122, XM_004942264, XM_015301839, XM_015279837, XM_004940500, XM_015288024, XM_015289934, XM_015284136, XM_015287084, XM_425704, XM_015292139, XM_015292700, XM_004949000
